# autophagosome

Organism: Homo sapiens
Source: Harmonizome dataset GO Cellular Component Annotations 2025
Set type: cellular component
Association: gene-cellular component associations from curated gene annotations
Measurement: association by literature curation

Genes (82):
- IRGQ (immunity related GTPase Q)
- CHMP1A (charged multivesicular body protein 1A)
- ULK2 (unc-51 like autophagy activating kinase 2)
- GABARAPL1 (GABA type A receptor associated protein like 1)
- OSBPL7 (oxysterol binding protein like 7)
- ULK1 (unc-51 like autophagy activating kinase 1)
- ATG16L1 (autophagy related 16 like 1)
- TBC1D14 (TBC1 domain family member 14)
- ZFYVE1 (zinc finger FYVE-type containing 1)
- BECN1 (beclin 1)
- STING1 (stimulator of interferon response cGAMP interactor 1)
- MAPK15 (mitogen-activated protein kinase 15)
- LRRK2 (leucine rich repeat kinase 2)
- GABARAP (GABA type A receptor-associated protein)
- WIPI2 (WD repeat domain, phosphoinositide interacting 2)
- UBQLN1 (ubiquilin 1)
- ATG5 (autophagy related 5)
- UVRAG (UV radiation resistance associated)
- ATG12 (autophagy related 12)
- SQSTM1 (sequestosome 1)
- ATG4B (autophagy related 4B cysteine peptidase)
- CHMP2A (charged multivesicular body protein 2A)
- RAB23 (RAB23, member RAS oncogene family)
- TBC1D25 (TBC1 domain family member 25)
- CALCOCO2 (calcium binding and coiled-coil domain 2)
- ULK3 (unc-51 like kinase 3)
- SLC6A4 (solute carrier family 6 member 4)
- CHMP7 (charged multivesicular body protein 7)
- MAP1LC3C (microtubule associated protein 1 light chain 3 gamma)
- VPS33A (VPS33A core subunit of CORVET and HOPS complexes)
- RAB3GAP2 (RAB3 GTPase activating non-catalytic protein subunit 2)
- WDFY3 (WD repeat and FYVE domain containing 3)
- PRKD1 (protein kinase D1)
- LAMP2 (lysosome associated membrane protein 2)
- ATP13A2 (ATPase cation transporting 13A2)
- ATG9A (autophagy related 9A)
- TBC1D12 (TBC1 domain family member 12)
- VTI1A (vesicle transport through interaction with t-SNAREs 1A)
- CHMP4B (charged multivesicular body protein 4B)
- RNF103-CHMP3 (RNF103-CHMP3 readthrough)
- JMY (junction mediating and regulatory protein, p53 cofactor)
- CHMP1B (charged multivesicular body protein 1B)
- GABARAPL2 (GABA type A receptor associated protein like 2)
- PIP4K2C (phosphatidylinositol-5-phosphate 4-kinase type 2 gamma)
- ENTPD4 (ectonucleoside triphosphate diphosphohydrolase 4)
- WDR81 (WD repeat domain 81)
- AUP1 (AUP1 lipid droplet regulating VLDL assembly factor)
- MAP1LC3B (microtubule associated protein 1 light chain 3 beta)
- MAP1LC3A (microtubule associated protein 1 light chain 3 alpha)
- ATG14 (autophagy related 14)
- CHMP2B (charged multivesicular body protein 2B)
- CHMP5 (charged multivesicular body protein 5)
- C9orf72 (C9orf72-SMCR8 complex subunit)
- CHMP6 (charged multivesicular body protein 6)
- IRGM (immunity related GTPase M)
- TP53INP1 (tumor protein p53 inducible nuclear protein 1)
- PIP4K2A (phosphatidylinositol-5-phosphate 4-kinase type 2 alpha)
- STX17 (syntaxin 17)
- WIPI1 (WD repeat domain, phosphoinositide interacting 1)
- RUBCNL (rubicon like autophagy enhancer)
- TEX264 (testis expressed 264, ER-phagy receptor)
- WASHC1 (WASH complex subunit 1)
- SNAP29 (synaptosome associated protein 29)
- ATG9B (autophagy related 9B)
- TRIM32 (tripartite motif containing 32)
- TP53INP2 (tumor protein p53 inducible nuclear protein 2)
- ATG13 (autophagy related 13)
- UBQLN4 (ubiquilin 4)
- SH3GLB1 (SH3 domain containing GRB2 like, endophilin B1)
- MAP1LC3B2 (microtubule associated protein 1 light chain 3 beta 2)
- TBC1D5 (TBC1 domain family member 5)
- PIP4K2B (phosphatidylinositol-5-phosphate 4-kinase type 2 beta)
- NBR1 (NBR1 autophagy cargo receptor)
- ATG16L2 (autophagy related 16 like 2)
- RUFY4 (RUN and FYVE domain containing 4)
- CHMP4C (charged multivesicular body protein 4C)
- RAB24 (RAB24, member RAS oncogene family)
- CLN3 (CLN3 lysosomal/endosomal transmembrane protein, battenin)
- VMP1 (vacuole membrane protein 1)
- PEG3 (paternally expressed 3)
- FYCO1 (FYVE and coiled-coil domain autophagy adaptor 1)
- TECPR1 (tectonin beta-propeller repeat containing 1)

Link: http://amigo.geneontology.org/amigo/term/GO:0005776
